Gene set: Human polyomavirus 9 large T antigen
Species: Homo sapiens
Database: Enrichr library Virus-Host PPI P-HIPSTer 2020
Set type: human proteins that interact, or are predicted to interact, with a virus or viral protein
Resource: http://phipster.org/

Genes (72):
- ESR1 (estrogen receptor 1)
- TARS1 (threonyl-tRNA synthetase 1)
- SIN3B (SIN3 transcription regulator family member B)
- RBL2 (RB transcriptional corepressor like 2)
- YWHAE (tyrosine 3-monooxygenase/tryptophan 5-monooxygenase activation protein epsilon)
- RBL1 (RB transcriptional corepressor like 1)
- TAP2 (transporter 2, ATP binding cassette subfamily B member)
- PPP2R1B (protein phosphatase 2 scaffold subunit Abeta)
- H2AC7 (H2A clustered histone 7)
- TERF2 (telomeric repeat binding factor 2)
- PLEKHA8 (pleckstrin homology domain containing A8)
- CCND1 (cyclin D1)
- PSMD4 (proteasome 26S subunit ubiquitin receptor, non-ATPase 4)
- CTNNB1 (catenin beta 1)
- HSPA5 (heat shock protein family A (Hsp70) member 5)
- STAT3 (signal transducer and activator of transcription 3)
- CSNK2A1 (casein kinase 2 alpha 1)
- HSPA8 (heat shock protein family A (Hsp70) member 8)
- TP53 (tumor protein p53)
- APP (amyloid beta precursor protein)
- ELAVL1 (ELAV like RNA binding protein 1)
- H2BC21 (H2B clustered histone 21)
- TP73 (tumor protein p73)
- YWHAB (tyrosine 3-monooxygenase/tryptophan 5-monooxygenase activation protein beta)
- YWHAG (tyrosine 3-monooxygenase/tryptophan 5-monooxygenase activation protein gamma)
- H2AX (H2A.X variant histone)
- NDUFA9 (NADH:ubiquinone oxidoreductase subunit A9)
- SRC (SRC proto-oncogene, non-receptor tyrosine kinase)
- COPB1 (coat protein complex I subunit beta 1)
- GRB2 (growth factor receptor bound protein 2)
- H2AC18 (H2A clustered histone 18)
- EP300 (EP300 lysine acetyltransferase)
- ATM (ATM serine/threonine kinase)
- PSMD1 (proteasome 26S subunit, non-ATPase 1)
- CD8A (CD8 subunit alpha)
- CUL3 (cullin 3)
- VCP (valosin containing protein)
- YWHAH (tyrosine 3-monooxygenase/tryptophan 5-monooxygenase activation protein eta)
- STAT1 (signal transducer and activator of transcription 1)
- SPTBN1 (spectrin beta, non-erythrocytic 1)
- TRIB3 (tribbles pseudokinase 3)
- STX4 (syntaxin 4)
- TP63 (tumor protein p63)
- SFN (stratifin)
- HSPA4 (heat shock protein family A (Hsp70) member 4)
- CUL2 (cullin 2)
- FN1 (fibronectin 1)
- YWHAQ (tyrosine 3-monooxygenase/tryptophan 5-monooxygenase activation protein theta)
- SUMO2 (small ubiquitin like modifier 2)
- PAICS (phosphoribosylaminoimidazole carboxylase and phosphoribosylaminoimidazolesuccinocarboxamide synthase)
- PPP1CC (protein phosphatase 1 catalytic subunit gamma)
- UBD (ubiquitin like modifier D)
- NPM1 (nucleophosmin 1)
- H2AC11 (H2A clustered histone 11)
- PPP2R1A (protein phosphatase 2 scaffold subunit Aalpha)
- GSK3B (glycogen synthase kinase 3 beta)
- RAD23B (RAD23 nucleotide excision repair protein B)
- TSG101 (tumor susceptibility 101)
- YWHAZ (tyrosine 3-monooxygenase/tryptophan 5-monooxygenase activation protein zeta)
- H2AC4 (H2A clustered histone 4)
- CDK2 (cyclin dependent kinase 2)
- H2AC20 (H2A clustered histone 20)
- PFAS (phosphoribosylformylglycinamidine synthase)
- BAG3 (BAG cochaperone 3)
- TERF1 (telomeric repeat binding factor 1)
- CUL1 (cullin 1)
- PPP1CA (protein phosphatase 1 catalytic subunit alpha)
- RB1 (RB transcriptional corepressor 1)
- BRCA1 (BRCA1 DNA repair associated)
- PPP2CA (protein phosphatase 2 catalytic subunit alpha)
- KAT2A (lysine acetyltransferase 2A)
- TK1 (thymidine kinase 1)
